microRNA: cfa-miR-340
Species: Canis lupus familiaris
Database: miRDB v6.0
Method: targets predicted by MirTarget, scored from 50 to 100; a score above 80 is most likely real

Predicted targets, score 80 to 90 (186):
CGGBP1, TBC1D23, KPNA4, RAP2A, SCD, PTPRB, DIPK2A, B3GNT5, LOC484934, CGNL1, LOC490151, GPC5, NEK7, SS18, SWSAP1, SHQ1, DGKH, SVIL, DNAJB14, CAPN10, AQR, PTPRE, TMX3, TMF1, ARHGAP6,
TASL, NDNF, MPV17, ANAPC1, DYNC1I1, HOOK3, PLN, ITGB8, SUZ12, GALNT13, CLDND1, SLC25A16, MFHAS1, FOXN2, MEIOB, NR2C2, TTBK2, EIF3J, CFAP69, CD300LG, CLIP4, POU2F1, PAPPA2, XTBD1, WDR43,
ZCCHC14, ORMDL1, ELAPOR2, NSUN4, HERC3, CSMD3, ZC3H12C, BCOR, STIM2, CNEP1R1, ZNF287, ARID1A, ZFAND4, GPR18, IRF2BP1, INTS2, FSCN3, SLC12A2, PAIP1, STXBP5, MIDEAS, LAMTOR3, KCNH5, MYO3B, EPC2,
UGGT1, SPAG9, POGLUT2, DLA-DRB1, F3, HIKESHI, GYPA, LPP, FH, UCHL5, ALS2, ELAVL2, MAP4K5, BLNK, TAB3, RRN3, PTPN3, INTS12, SGPP1, MYLK, ZNF831, REST, NBEAL1, SSH2, CISD2,
DNAAF10, ENPEP, ZNF503, CADM3, NPAS4, PXYLP1, SERINC5, MPZL3, PPDPFL, FBXL3, LOC102152723, KCNQ3, RAB11FIP2, MAT2A, ATAD2, ZNF513, WWC3, ARL13B, SLC9A8, CPSF2, MAL, BCL10, APLN, KIAA1210, MITD1,
SCAI, ITFG1, PELI1, TRIM24, FHL2, PMP22, SSH1, FGF4, TBL1XR1, MTFR1, RBL1, RAB11A, EGFL6, MED19, MBLAC2, SELENOI, TMPRSS4, PPP6C, OGT, UBE2D1, HNRNPH3, C18H7orf57, ADAMTS5, ZNF662, KCNAB1,
DCAF12, ZMYM1, DLGAP2, GLMN, TMEM65, YTHDF3, NR1D2, KATNBL1, ELOC, TAF8, THSD7A, TRANK1, CYP26B1, LRP12, ARG1, H2BC8, IGF2BP3, MED28, NRARP, IRX2, PFN4, ZMYM2, KIF5B, FBXO22, RBM41,
ANKLE2, IQCH, LOC100685875, CALM1, RNF168, VPS37A, ANO2, NUFIP2, PIK3CA, CYP27B1, TCF21

Predicted targets, score 90 to 100 (97):
- STK17B (serine/threonine kinase 17b)
- NFE2L2 (NFE2 like bZIP transcription factor 2)
- NCAM2 (neural cell adhesion molecule 2)
- SMARCAD1 (SWI/SNF-related, matrix-associated actin-dependent regulator of chromatin, subfamily a, containing DEAD/H box 1)
- EXOC5 (exocyst complex component 5)
- CDC14A (cell division cycle 14A)
- LIMS1 (LIM zinc finger domain containing 1)
- DMD (dystrophin)
- FBXO45 (F-box protein 45)
- ANKRD28 (ankyrin repeat domain 28)
- NFAT5 (nuclear factor of activated T cells 5)
- HLTF (helicase like transcription factor)
- MLIP (muscular LMNA interacting protein)
- RPS6KA6 (ribosomal protein S6 kinase A6)
- SLK (STE20 like kinase)
- TNKS2 (tankyrase 2)
- ATP8B1 (ATPase phospholipid transporting 8B1)
- FZD3 (frizzled class receptor 3)
- CXADR (CXADR Ig-like cell adhesion molecule)
- CEP120 (centrosomal protein 120)
- CAPN7 (calpain 7)
- HDLBP (high density lipoprotein binding protein)
- SNX6 (sorting nexin 6)
- CDH9 (cadherin 9)
- SGIP1 (SH3GL interacting endocytic adaptor 1)
- MMGT1 (membrane magnesium transporter 1)
- REV3L (REV3 like, DNA directed polymerase zeta catalytic subunit)
- ASB7 (ankyrin repeat and SOCS box containing 7)
- BLCAP (BLCAP apoptosis inducing factor)
- ZBTB33 (zinc finger and BTB domain containing 33)
- PPTC7 (protein phosphatase targeting COQ7)
- C2CD5 (C2 calcium dependent domain containing 5)
- UBXN7 (UBX domain protein 7)
- ARHGAP5 (Rho GTPase activating protein 5)
- SLC33A1 (solute carrier family 33 member 1)
- OSBPL6 (oxysterol binding protein like 6)
- XPOT (exportin for tRNA)
- PUM2 (pumilio RNA binding family member 2)
- ARF6 (ADP ribosylation factor 6)
- RNASE4 (ribonuclease, RNase A family, 4)
- BRD1 (bromodomain containing 1)
- DDX19A (DEAD-box helicase 19A)
- DNAJC25 (DnaJ heat shock protein family (Hsp40) member C25)
- NUP133 (nucleoporin 133)
- DCUN1D1 (defective in cullin neddylation 1 domain containing 1)
- MYBL1 (MYB proto-oncogene like 1)
- CNDP1 (carnosine dipeptidase 1)
- KCNS3 (potassium voltage-gated channel modifier subfamily S member 3)
- AHR (aryl hydrocarbon receptor)
- ATXN7L2 (ataxin 7 like 2)
- C31H21orf91 (chromosome 31 C21orf91 homolog)
- TPRKB (TP53RK binding protein)
- C1QTNF3 (C1q and TNF related 3)
- FAM91A1 (family with sequence similarity 91 member A1)
- RB1CC1 (RB1 inducible coiled-coil 1)
- NMUR2 (neuromedin U receptor 2)
- MAP3K2 (mitogen-activated protein kinase kinase kinase 2)
- DYNC1I2 (dynein cytoplasmic 1 intermediate chain 2)
- SUMO2 (small ubiquitin like modifier 2)
- JPH1 (junctophilin 1)
- GJB6 (gap junction protein beta 6)
- ODAM (odontogenic, ameloblast associated)
- MAGOH (mago homolog, exon junction complex subunit)
- ACOD1 (aconitate decarboxylase 1)
- ADGRB3 (adhesion G protein-coupled receptor B3)
- SMIM15 (small integral membrane protein 15)
- PHTF2 (putative homeodomain transcription factor 2)
- CADM2 (cell adhesion molecule 2)
- TLCD3A (TLC domain containing 3A)
- ITPR2 (inositol 1,4,5-trisphosphate receptor type 2)
- ELAVL4 (ELAV like RNA binding protein 4)
- LRRC57 (leucine rich repeat containing 57)
- CREBL2 (cAMP responsive element binding protein like 2)
- DLC1 (DLC1 Rho GTPase activating protein)
- NEXMIF (neurite extension and migration factor)
- HEATR3 (HEAT repeat containing 3)
- TPP2 (tripeptidyl peptidase 2)
- USP25 (ubiquitin specific peptidase 25)
- FAM76B (family with sequence similarity 76 member B)
- CREBRF (CREB3 regulatory factor)
- PLEKHA1 (pleckstrin homology domain containing A1)
- ARMC8 (armadillo repeat containing 8)
- PGM3 (phosphoglucomutase 3)
- FBXO30 (F-box protein 30)
- VGLL3 (vestigial like family member 3)
- TMEM33 (transmembrane protein 33)
- LRP1B (LDL receptor related protein 1B)
- LRFN4 (leucine rich repeat and fibronectin type III domain containing 4)
- PLAT (plasminogen activator, tissue type)
- ZDHHC15 (zinc finger DHHC-type palmitoyltransferase 15)
- BDP1 (B double prime 1, subunit of RNA polymerase III transcription initiation factor IIIB)
- CWC25 (CWC25 spliceosome associated protein homolog)
- EDIL3 (EGF like repeats and discoidin domains 3)
- POLK (DNA polymerase kappa)
- SECISBP2L (SECIS binding protein 2 like)
- ATF1 (activating transcription factor 1)
- NR2C1 (nuclear receptor subfamily 2 group C member 1)

Transcript models since retired from RefSeq, score 80 or more (485):
XM_014111722, XM_005628602, XM_014116679, XM_014110382, XM_014115598, XM_005641174, XM_005637185, XM_005616780, XM_014119694, XM_014121473, XM_014111917, XM_005626910, XM_005617055, XM_014108510, XM_843128, XM_014109378, XM_005615249, XM_535270, XM_005627906, XM_014111775, XM_014111610, XM_005638775, XM_014119018, XM_005622942, XM_849730,
XM_005634339, XM_005622232, XM_005629109, XM_005634516, XM_005626685, XM_005629929, XM_014122550, XM_014121602, XM_848815, XM_014108758, XM_014110011, XM_005620084, XM_014118875, XM_014112349, XM_005637960, XM_014114456, XM_005618163, XM_014109556, XM_014121516, XM_014120778, XM_003640247, XM_014118125, XM_005622231, XM_014109601, XM_547668,
XM_014109555, XM_014112878, XM_005635626, XM_014111023, XM_014108525, XM_005639342, XM_005632310, XM_005637462, XM_014109889, XM_005615251, XM_014106490, XM_005624417, XM_014109507, XM_005618401, XM_005618648, XM_014118218, XM_014113687, XM_014111344, XM_014119210, XM_005615653, XM_014110433, XM_537957, XM_005639913, XM_014109700, XM_005621970,
XM_014112696, XM_014109174, XM_005641204, XM_014110692, XM_014110768, XM_005641030, XM_005631844, XM_014108506, XM_005630168, XM_014115492, XM_014117467, XM_014110767, XM_005640722, XM_014113691, XM_005615485, XM_544699, XM_005641249, XM_014121492, XM_014114854, XM_014117881, XM_005618393, XM_005641169, XM_014106318, XM_014106715, XM_005618254,
XM_851678, XM_005619069, XM_005641032, XM_547300, XM_549041, XM_014108656, XM_005634320, XM_853513, XM_014114855, XM_003639207, XM_014109725, XM_014122760, XM_005641761, XM_014113101, XM_014108654, XM_005621786, XM_014110691, XM_005628606, XM_844298, XM_014111609, XM_014111343, XM_005630335, XM_005616779, XM_538625, XM_014110813,
XM_014111841, XM_014117463, XM_014111857, XM_005641029, XM_005638767, XM_005615498, XM_014106711, XM_014113103, XM_014116664, XM_005621702, XM_005619811, XM_014119934, XM_014111256, XM_014115661, XM_005640545, XM_005639821, XM_005618402, XM_014108983, XM_014108509, XM_862860, XM_844951, XM_014118584, XM_014115182, XM_014107280, XM_014119017,
XM_539556, XM_014117068, XM_014111856, XM_536397, XM_005622943, XM_014112648, XM_005621889, XM_014110126, XM_005617746, XM_845525, XM_014113165, XM_537589, XM_014118118, XM_005634319, XM_005631845, XM_014118587, XM_005640796, XM_005640221, XM_005639378, XM_005627910, XM_005621966, XM_005638318, XM_014110380, XM_005641407, XM_005638773,
XM_005630155, XM_014113102, XM_014115834, XM_014116660, XM_014115504, XM_005619809, XM_005641299, XM_005622378, XM_537047, XM_005626447, XM_014117474, XM_014113698, XM_003435528, XM_005633934, XM_014117797, XM_014115660, XM_014118583, XM_549173, XM_005619190, XM_014121284, XM_014119437, XM_014108505, XM_014111989, XM_005621969, XM_014119563,
XM_014121475, XM_005627911, XM_547338, XM_014111022, XM_005626911, XM_005630435, XM_005627027, XM_005621398, XM_005622377, XM_014117998, XM_005641264, XM_014119693, XM_005640177, XM_014117277, XM_005633933, XM_014111639, XM_847331, XM_848216, XM_014111597, XM_005622233, XM_003639290, XM_005621883, XM_005626530, XM_014118822, XM_544740,
XM_014111598, XM_014108658, XM_014118962, XM_014109511, XM_005619424, XM_014122548, XM_005615252, XM_536310, XM_014118868, XM_005641262, XM_014118126, XM_005621887, XM_014111988, XM_014110429, XM_014112463, XM_014113689, XM_014111721, XM_005642083, XM_014118510, XM_005639199, XM_846278, XM_014118586, XM_005635352, XM_014111342, XM_014106646,
XM_014111346, XM_014111638, XM_014122546, XM_014118899, XM_005641248, XM_005619810, XM_014107282, XM_014106642, XM_014118582, XM_014111067, XM_005630153, XM_005639175, XM_850271, XM_014113690, XM_014113007, XM_005623314, XM_005630572, XM_014120001, XM_014111993, XM_014106319, XM_005641171, XM_014110881, XM_547272, XM_005622125, XM_014109416,
XM_014110821, XM_014119019, XM_005626679, XM_005626687, XM_005628601, XM_014122547, XM_005619070, XM_014111572, XM_005639819, XM_005624416, XM_857973, XM_005626356, XM_005621968, XM_005639759, XM_014120136, XM_537997, XM_005621318, XM_005620767, XM_014122553, XM_540138, XM_014110904, XM_014108507, XM_014111720, XM_014111078, XM_014115882,
XM_014108661, XM_005641038, XM_014122545, XM_014109288, XM_014119221, XM_014119995, XM_005639340, XM_005628347, XM_005641207, XM_014111629, XM_014111369, XM_005621881, XM_005634604, XM_005622510, XM_856844, XM_005622509, XM_014109509, XM_014108508, XM_547477, XM_542756, XM_014112248, XM_014120046, XM_005641102, XM_005631715, XM_005624295,
XM_005626681, XM_014111077, XM_005623743, XM_005615250, XM_014111570, XM_005641206, XM_014112273, XM_005641261, XM_014120466, XM_014108759, XM_005619071, XM_014114965, XM_005634340, XM_547456, XM_005630996, XM_014113151, XM_535503, XM_014111347, XM_005621177, XM_014114856, XM_005631177, XM_014115956, XM_014106712, XM_005622234, XM_014120510,
XM_014116678, XM_005621972, XM_005626448, XM_005634785, XM_014112464, XM_005624343, XM_005629935, XM_014118217, XM_537432, XM_014108504, XM_539997, XM_544697, XM_005621971, XM_014108657, XM_014121474, XM_014118119, XM_005639820, XM_014110129, XM_014120543, XM_014116663, XM_003435472, XM_846266, XM_014116918, XM_014110769, XM_014106321,
XM_014108655, XM_005615256, XM_544246, XM_005629719, XM_531658, XM_014118665, XM_843457, XM_545547, XM_544038, XM_005626449, XM_014110817, XM_547295, XM_014118128, XM_005641507, XM_014119562, XM_005638456, XM_014116658, XM_014116677, XM_005624294, XM_014106714, XM_014118960, XM_014106317, XM_014117082, XM_014122552, XM_014110877,
XM_005624835, XM_014111571, XM_005639343, XM_014111992, XM_863466, XM_014109506, XM_014121476, XM_005641037, XM_005638026, XM_014109179, XM_014115178, XM_005619425, XM_014114857, XM_005630310, XM_014112697, XM_014106328, XM_844506, XM_005634318, XM_014118585, XM_005641170, XM_014112695, XM_005631982, XM_533732, XM_014110784, XM_005620197,
XM_014110369, XM_014106710, XM_544664, XM_014111840, XM_005627912, XM_014110127, XM_005627066, XM_005636710, XM_014115886, XM_014106735, XM_014111987, XM_014110770, XM_014118979, XM_005636712, XM_014119235, XM_005638448, XM_014118127, XM_005627067, XM_014116680, XM_005620768, XM_005630334, XM_005639941, XM_014109330, XM_014122047, XM_005628266,
XM_014113695, XM_005638474, XM_014111637, XM_005620083, XM_014109026, XM_014110766, XM_535424, XM_005640222, XM_014111991, XM_014112912, XM_014109569, XM_014118961, XM_014117991, XM_014113692, XM_014116661, XM_014113688, XM_014107279, XM_005627347, XM_014107281, XM_014108503, XM_014119996, XM_014118588, XM_014112001, XM_014117276, XM_014118930,
XM_014111349, XM_005621886, XM_005637973, XM_005620586, XM_014108659, XM_005630995, XM_005624344, XM_848675, XM_014111760, XM_005639818
